GO term: metallocarboxypeptidase activity
Species: Xenopus tropicalis
Database: Gene Ontology annotations
Description: Catalysis of the hydrolysis of a single C-terminal amino acid residue from a polypeptide chain by a mechanism in which water acts as a nucleophile, one or two metal ions hold the water molecule in place, and charged amino acid side chains are ligands for the metal ions.
Identifier: GO:0004181
Parent terms: is a carboxypeptidase activity; is a metalloexopeptidase activity
Aspect: molecular function
Evidence codes: IBA biological aspect of ancestor; IEA electronic annotation; ISS sequence or structural similarity

Genes annotated directly (6):
- agbl2 (AGBL carboxypeptidase 2): enables, IEA; ISS; IBA
- agbl5 (AGBL carboxypeptidase 5): enables, IEA; ISS; IBA
- agtpbp1 (ATP/GTP binding carboxypeptidase 1): enables, IEA; ISS; IBA
- bend5 (BEN domain containing 5): enables, IBA
- klf7 (KLF transcription factor 7): enables, IBA
- LOC100489361: enables, IBA

Genes annotated directly: enables, IEA; IBA (14):
agbl3, cpa1, cpa3, cpa6, cpb2, cpd, cpe, cpm, cpn1, cpo, cpo.2, cpz, LOC100490370, LOC105947369

Genes annotated directly: enables, IEA (8):
cpo.4, naalad2, agbl4, cpxm1, cpxm2, cpb1, agbl1, folh1

Shown not to apply (1):
- aebp1 (AE binding protein 1): enables, IBA
